# regulation of stem cell division

Organism: Mus musculus
Source: Gene Ontology annotations
Aspect: biological process
Evidence codes: IBA biological aspect of ancestor; IDA direct assay; IEA electronic annotation; IMP mutant phenotype; ISO sequence orthology; ISS sequence or structural similarity

Any process that modulates the frequency, rate or extent of stem cell division.

Genes annotated directly (14):
- Prdm15 (PR domain containing 15): involved in, IMP PMID:28740264
- Smyd5 (SET and MYND domain containing 5): involved in, IMP PMID:28250819
- Esrrb (estrogen related receptor, beta): involved in, IMP PMID:23019124; IDA PMID:23040477
- Nap1l2 (nucleosome assembly protein 1-like 2): acts upstream of or within, IMP PMID:17591696
- Thoc5 (THO complex 5): acts upstream of or within, IMP PMID:24315442
- Ncoa3 (nuclear receptor coactivator 3): acts upstream of or within, IMP PMID:22977234 | involved in, IMP PMID:23019124
- Evi2b (ecotropic viral integration site 2b): involved in, IMP PMID:28186500; IBA
- Yme1l1 (YME1-like 1 (S. cerevisiae)): involved in, IDA PMID:35172139
- Nanog (Nanog homeobox): involved in, IDA PMID:23040477
- Mpl (Mpl proto-oncogene, thrombopoietin receptor): acts upstream of or within, IMP PMID:20711984
- Sox17 (SRY (sex determining region Y)-box 17): acts upstream of or within, IMP PMID:20123909
- Cdk2ap2 (cyclin dependent kinase 2 associated protein 2): involved in, IMP PMID:22548356
- Sfrp2 (secreted frizzled-related protein 2): involved in, IDA PMID:19778523
- Mllt3 (myeloid/lymphoid or mixed-lineage leukemia; translocated to, 3): involved in, ISS; IEA; ISO

Further genes annotated to more specific terms (1):
- Lbh (limb-bud and heart)

Identifier: GO:2000035
Synonyms: regulation of stem cell renewal
Parent terms: is a regulation of cell division
Regulates: regulates stem cell division
Child terms with annotated genes: regulation of somatic stem cell division (1)
